Organism: Homo sapiens
Source: Enrichr library PhenGenI Association 2021
Set type: genes mapped to variants associated with a trait
Resource: https://www.ncbi.nlm.nih.gov/gap/phegeni

Genes (20):
- C14orf93 (chromosome 14 open reading frame 93)
- HMGA2 (high mobility group AT-hook 2)
- CACNB2 (calcium voltage-gated channel auxiliary subunit beta 2)
- MIR6074 (microRNA 6074)
- IGF2BP1 (insulin like growth factor 2 mRNA binding protein 1)
- PRDM1 (PR/SET domain 1)
- DIRC3 (disrupted in renal carcinoma 3)
- NALF2 (NALCN channel auxiliary factor 2)
- BMP4 (bone morphogenetic protein 4)
- CACNA1S (calcium voltage-gated channel subunit alpha1 S)
- CALM2P1 (calmodulin 2 pseudogene 1)
- OPN1SW (opsin 1, short wave sensitive)
- TNP1 (transition protein 1)
- RPL35P3 (ribosomal protein L35 pseudogene 3)
- TEX14 (testis expressed 14, intercellular bridge forming factor)
- ADK (adenosine kinase)
- MSRB3 (methionine sulfoxide reductase B3)
- KCNJ2 (potassium inwardly rectifying channel subfamily J member 2)
- EDA (ectodysplasin A)
- CDON (cell adhesion associated, oncogene regulated)

Set: Tooth Eruption
